Organism: Homo sapiens
Source: miEAA, NPInter precursor

microRNAs (4):
hsa-mir-4326, hsa-mir-6838, hsa-mir-98, hsa-mir-107

microRNA set: GMPPA
